Organism: Homo sapiens
Source: ChEA3 tissue library, pancreas
Content: genes co-expressed with the factor in samples of this tissue

Co-expressed genes (300):
TMEM161A, NCLN, RNH1, ZNF653, NECAB3, ABCB8, C1QTNF2, PRR22, ZFPL1, TSSC4, TUBGCP2, MIIP, CDAN1, TBL3, DOHH, NSUN5, DUS3L, TRMT61A, RPUSD1, PRR14, HSF1, CPTP, GPR137, GPS1, SPNS1,
MAP3K11, HMGN1P10, E4F1, SNX25P1, SF3A2, PTDSS2, RHBDD3, ADAT3, PGAP2, SCAMP4, NFKBID, RP11-480I12.2, MBD3, NDUFV1, RBM42, NOC4L, DDX54, ORAI1, SLC25A22, JMJD4, NELFA, UCN, BOP1, IQCC, TIGD5,
RPS6KB2, ZNF282, ZNF768, CHMP1A, SIRT6, THOP1, PHRF1, ZNF408, PELP1, SF3B4, ADAMTSL5, ATAD3A, PEX10, MPND, SLC35E4, SHC1P2, C19orf47, SAMD1, MAZ, RNPS1, REXO1, PWWP2B, YDJC, MIER2, CORO1B,
LRWD1, PEX14, PUS1, PANO1, RP11-534L20.4, CACTIN, HSPBP1, DEAF1, MTG2, XRCC1, GALNS, CTU2, NOC2L, LRRC10, LRFN4, SLC10A3, SLC25A10, NAB2, NLRX1, SNAPC2, DHX37, SNX15, RELL2, ESRRA, MED26,
ULK4P3, OGFOD2, BRAT1, RNF126, NUBP2, RP3-337H4.6, ADRM1, SMPD4, MUS81, ZNF598, RP11-106D4.3, GPAA1, RFTN1P1, ZNF205, RCE1, CLUH, ZNF787, SLC39A13, JMJD8, OXCT2, RAVER1, RP13-638C3.6, NPRL3, NELFB, FBXW5,
NAGPA, MYBBP1A, DYNC2I2, TRAF2, WDR24, MVK, TSEN54, STK11, ARHGDIA, AC112497.1, TBC1D10B, ZGPAT, THOC6, PUF60, TAF6, SIX5, EVA1B, TMUB1, TCOF1, WRAP73, ZNF628, RPL21P10, CCDC137, SGTA, ESS2,
BRMS1, ZNF574, MLST8, RP11-114F3.5, RPS6KA4, KLF16, GET4, TOMM40, UBTD1, SART1, AL049794.1, TOR2A, ACADS, TIMM44, EVI5L, SPATA2L, EPN1, UNKL, DVL1, DECR2, ATG4D, FBXL19, NADK, TRIM65, TKFC,
KIAA2013, FBXL12, RPL7AP60, PPAN, SDF4, BOK, MEN1, HRAS, OXCT2P1, FAM86C1P, SLC4A2, DCAF15, PPP6R1, TTPA, RP11-257K9.8, ANKRD16, ERF, SIRT7, CLN6, PRMT7, PPP4C, FAAP100, IGSF8, FKBP8, SCAF1,
TYSND1, FAM3A, DFFBP1, RPL12P43, RP11-477G18.2, WDR81, PAK4, CTNS, FZR1, INO80E, PRICKLE3, ZNF213, TMEM102, YIF1B, SEC14L1P1, TSC22D4, CTD-2384B9.1, ZNF865, SCRIB, KLHL17, FBRS, ZYX, POU5F1P5, MARVELD1, RILP,
LMF2, ATP13A2, FHL3, AP000350.6, ALDH16A1, TEDC1, TRIM28, POLRMT, RPTOR, RP11-603J24.7, RSPH10B2, NCAPH2, SDR42E2, FOXI3, AXIN1, RHBDL1, SLC2A4RG, SLC25A39, TRIM11, ZC3H3, SLC47A1P1, TONSL, PYCR3, DPP9, AKT1S1,
MED16, CEP131, NAA60, AC073410.1, ATAD3B, MRPL38, MAPK7, NEURL2, E2F4, B4GALT2, ATP6V0C, BLZF2P, RP11-63A23.2, DNASE1L1, MEPCE, DDX51, RELA, ZNF696, ELOCP22, NANOGNB, BEST4, GIPC1, ABHD14A-ACY1, HLA-DPB2, PXN,
PUSL1, TRAF7, ARHGAP39, ADPRS, CTD-2372A4.1, C11orf68, GTPBP6, ZNHIT2, SETD1A, PARP3, RCCD1, MACROD1, C20orf144, PIWIL2, LEMD2, BRME1, CH17-39B16.5, RP11-390G14.1, RFX1, C1orf159, SNX8, CHMP6, SEPTIN9, SH3GL1, NT5CP1

Transcription factor: ZNF668 (zinc finger protein 668)
